Relations of Homo sapiens LRRIQ1 in curated interaction databases, through Pathway Commons

LRRIQ1 interacts with ACVR1 (IntAct/BioGRID) [PMID 28514442, 33961781]; ACVR2A (IntAct/BioGRID) [PMID 28514442, 33961781]; ACVR2B (IntAct/BioGRID) [PMID 28514442, 33961781]; BAP1 (BioGRID) [PMID 35446349]; BCL2L2 (BioGRID) [PMID 32296183]; BCL2L2-PABPN1 (BioGRID) [PMID 32296183]; BMPR1A (IntAct/BioGRID) [PMID 28514442, 33961781]; BMPR2 (IntAct/BioGRID) [PMID 28514442, 33961781]; CD320 (IntAct/BioGRID) [PMID 28514442, 33961781]; COP1 (BioGRID) [PMID 37689310]; CSNK1G2 (IntAct/BioGRID) [PMID 28514442, 33961781]; DVL2 (BioGRID) [PMID 34299191]; EMILIN1 (BioGRID) [PMID 32296183]; EPHA2 (IntAct/BioGRID) [PMID 28514442]; EPHA3 (IntAct/BioGRID) [PMID 28514442, 33961781]; EPHA7 (IntAct/BioGRID) [PMID 28514442, 33961781]; EPHB2 (BioGRID) [PMID 33961781]; EPHB4 (IntAct/BioGRID) [PMID 28514442, 33961781]; FGFR2 (IntAct/BioGRID) [PMID 28514442, 33961781]; FGFR4 (IntAct/BioGRID) [PMID 28514442, 33961781]; FYN (IntAct/BioGRID) [PMID 28514442, 33961781]; GPC6 (BioGRID) [PMID 33961781]; GTF2IRD1 (IntAct/BioGRID) [PMID 28514442]; HES4 (IntAct) [PMID 20195357]; IFNGR1 (BioGRID) [PMID 33961781].
LRRIQ1 interacts with JAK1 (IntAct/BioGRID) [PMID 28514442, 33961781]; LGR4 (IntAct/BioGRID) [PMID 28514442, 33961781]; LRP10 (IntAct/BioGRID) [PMID 28514442, 33961781]; MYO5A (IntAct/BioGRID) [PMID 28514442, 33961781]; NDFIP1 (IntAct/BioGRID) [PMID 28514442, 33961781]; NOTCH2 (IntAct/BioGRID) [PMID 28514442, 33961781]; NOTCH3 (IntAct/BioGRID) [PMID 28514442, 33961781]; PTPRF (IntAct/BioGRID) [PMID 28514442, 33961781]; PTPRS (IntAct/BioGRID) [PMID 28514442, 33961781]; STX10 (IntAct/BioGRID) [PMID 28514442, 33961781]; TNFRSF10B (IntAct/BioGRID) [PMID 28514442, 33961781]; UNC5B (IntAct/BioGRID) [PMID 28514442, 33961781]; VAMP3 (IntAct/BioGRID) [PMID 28514442, 33961781].